# protein localization involved in establishment of planar polarity

Organism: Homo sapiens
Source: Gene Ontology annotations
Aspect: biological process
Evidence codes: ISS sequence or structural similarity

Any process in which a protein is transported to, and/or maintained in, a specific location in a cell that contributes to the establishment of planar polarity.

Genes annotated directly (1):
- CELSR1 (cadherin EGF LAG seven-pass G-type receptor 1): acts upstream of or within, ISS

Identifier: GO:0090251
Synonyms: protein localisation involved in establishment of planar polarity
Parent terms: is a intracellular protein localization; part of establishment of planar polarity
